Disease: autosomal recessive nonsyndromic deafness 18A
Species: Homo sapiens
Database: Alliance of Genome Resources disease annotations
Description: An autosomal recessive nonsyndromic deafness that is characterized by prelingual onset with severe to profound, stable hearing loss and has material basis in mutation in the USH1C gene on chromosome 11p15.
Identifier: DOID:0110473
Synonyms: autosomal recessive deafness 18A; AUTOSOMAL RECESSIVE NONSYNDROMIC HEARING LOSS 18A; DFNB18A
Parent terms: is a autosomal recessive nonsyndromic deafness; is a Autosomal Recessive Nonsyndromic Deafness 18
Evidence codes: IAGP association of genotype and phenotype; IEA electronic annotation

Associated genes (1):
- USH1C (USH1 protein network component harmonin): implicated via orthology, IEA based on Ush1c (Mmu) | implicated, IAGP
